Set: water transport (GO:0006833)
Species: Drosophila melanogaster
Database: FlyEnrichr library GO Biological Process GeneRIF Predicted zscore
Set type: genes predicted for the term from their co-expression with genes already linked to it

Genes (79):
- Sec16 (Secretory 16)
- Lrrk (Leucine-rich repeat kinase)
- spen (split ends)
- par-1 (par-1)
- Mbs (Myosin binding subunit)
- mTor (mechanistic Target of rapamycin)
- sw (short wing)
- tud (tudor)
- E2f1 (E2F transcription factor 1)
- mop (myopic)
- larp (La related protein)
- Smurf (SMAD specific E3 ubiquitin protein ligase)
- hyd (hyperplastic discs)
- Ge-1 (Ge-1)
- trr (trithorax-related)
- cora (coracle)
- Itpr (Inositol 1,4,5,-trisphosphate receptor)
- Pkn (Protein kinase N)
- wts (warts)
- mask (multiple ankyrin repeats single KH domain)
- Spc105R (Spc105-related)
- east (enhanced adult sensory threshold)
- Hipk (Homeodomain interacting protein kinase)
- Apc (APC-like)
- raw (raw)
- RtGEF (Rho-type guanine nucleotide exchange factor)
- enok (enoki mushroom)
- Pi3K92E (Phosphatidylinositol 3-kinase 92E)
- ens (ensconsin)
- Patronin (patronin)
- subdued (subdued)
- Nup358 (Nucleoporin 358kD)
- rno (rhinoceros)
- gig (gigas)
- Als2 (Amyotrophic lateral sclerosis 2)
- spg (sponge)
- Pi3K68D (Phosphatidylinositol 3-kinase 68D)
- mld (molting defective)
- kto (kohtalo)
- lqfR (liquid facets-Related)
- kst (karst)
- Akt (Akt kinase)
- DIP2 (DISCO Interacting Protein 2)
- Bub1 (Bub1 kinase)
- Vps13 (Vacuolar protein sorting 13)
- pps (protein partner of snf)
- Dark (Death-associated APAF1-related killer)
- Dcr-1 (Dicer-1)
- l(2)gd1 (lethal (2) giant discs 1)
- shn (schnurri)
- PAPLA1 (Phosphatidic Acid Phospholipase A1)
- Scm (Sex comb on midleg)
- garz (gartenzwerg)
- Vrp1 (Verprolin 1)
- scrib (scribble)
- Su(dx) (Suppressor of deltex)
- Slik (Sterile20-like kinase)
- Ide (Insulin degrading metalloproteinase)
- poe (purity of essence)
- Sara (Smad anchor for receptor activation)
- Stam (Signal transducing adaptor molecule)
- clu (clueless)
- step (steppke)
- Atg2 (Autophagy-related 2)
- Nedd4 (Nedd4)
- babo (baboon)
- stau (staufen)
- robo1 (roundabout 1)
- C3G (C3G guanyl-nucleotide exchange factor)
- Csk (C-terminal Src kinase)
- Bruce (BIR repeat containing ubiquitin-conjugating enzyme)
- Rbcn-3A (Rabconnectin-3A)
- msps (mini spindles)
- Nup153 (Nucleoporin 153kD)
- Rok (Rho kinase)
- chico (chico)
- RhoGEF2 (Rho guanine nucleotide exchange factor 2)
- Sos (Son of sevenless)
- AGO2 (Argonaute 2)
